Gene set: GOBP_CELLULAR_RESPONSE_TO_X_RAY
Species: Mus musculus
Database: MSigDB 2026.2.Mm, GO biological process
Description: cellular response to X-ray
Exact source: GO:0071481

Members (11):
- Nucks1 (nuclear casein kinase and cyclin-dependent kinase substrate 1)
- Sfrp2 (secreted frizzled-related protein 2)
- Lcn2 (lipocalin 2)
- Gata3 (GATA binding protein 3)
- Sfrp1 (secreted frizzled-related protein 1)
- Xrcc5 (X-ray repair complementing 5)
- Atm (ataxia telangiectasia mutated)
- Ccnd2 (cyclin D2)
- Xrcc6 (X-ray repair cross complementing 6)
- Prap1 (proline-rich acidic protein 1)
- Nipbl (NIPBL cohesin loading factor)
